myeloid leukemia
Xenopus laevis, Alliance of Genome Resources disease annotations

A leukemia that is located in myeloid tissue.

Identifier: DOID:8692
Synonyms: Granulocytic Leukemia; granulocytic leukemias; leukaemia myelogenous; Myelocytic Leukemia; Myelocytic Leukemias; Myelogenous Leukemia
Parent terms: is a leukemia
Child terms with annotated genes: juvenile myelomonocytic leukemia (9); atypical chronic myeloid leukemia, BCR-ABL1 negative (2); chronic myelomonocytic leukemia (9); monocytic leukemia (2); chronic myeloid leukemia (74); myeloid sarcoma (6); acute myeloid leukemia (200)
Evidence codes: IEA electronic annotation

Associated genes (26):
- fgfr1.S (fibroblast growth factor receptor 1 S homeolog): implicated via orthology, IEA based on FGFR1 (Hsa)
- gata2.S (GATA binding protein 2 S homeolog): implicated via orthology, IEA based on GATA2 (Hsa)
- pecam1.S (platelet and endothelial cell adhesion molecule 1 S homeolog): marker via orthology, IEA based on PECAM1 (Hsa)
- pecam1.L (platelet and endothelial cell adhesion molecule 1 L homeolog): marker via orthology, IEA based on PECAM1 (Hsa)
- pdgfra.L (platelet derived growth factor receptor alpha L homeolog): implicated via orthology, IEA based on PDGFRA (Hsa)
- csf3.S (colony stimulating factor 3 S homeolog): marker via orthology, IEA based on CSF3 (Hsa)
- srsf1.S (serine/arginine-rich splicing factor 1 S homeolog): marker via orthology, IEA based on SRSF1 (Hsa)
- erg.S (v-ets avian erythroblastosis virus E26 oncogene homolog S homeolog): implicated via orthology, IEA based on ERG (Hsa)
- ifng.S (interferon gamma S homeolog): implicated via orthology, IEA based on IFNG (Hsa)
- erg.L (v-ets avian erythroblastosis virus E26 oncogene homolog L homeolog): implicated via orthology, IEA based on ERG (Hsa)
- gstt1.L (glutathione S-transferase theta 1 L homeolog): implicated via orthology, IEA based on GSTT1 (Hsa)
- cbx7.L (chromobox 7 L homeolog): implicated via orthology, IEA based on CBX7 (Hsa)
- mn1.L (meningioma (disrupted in balanced translocation) 1 L homeolog): implicated via orthology, IEA based on MN1 (Hsa)
- snca.S (synuclein alpha S homeolog): marker via orthology, IEA based on SNCA (Hsa)
- gata2.L (GATA binding protein 2 L homeolog): implicated via orthology, IEA based on GATA2 (Hsa)
- cbx7.S (chromobox 7 S homeolog): implicated via orthology, IEA based on CBX7 (Hsa)
- snca.L (synuclein alpha L homeolog): marker via orthology, IEA based on SNCA (Hsa)
- gstp1.L (glutathione S-transferase pi 1 L homeolog): implicated via orthology, IEA based on GSTP1 (Hsa)
- gstm1.S (glutathione S-transferase mu 1 S homeolog): implicated via orthology, IEA based on GSTM1 (Hsa)
- fgfr1.L (fibroblast growth factor receptor 1 L homeolog): implicated via orthology, IEA based on FGFR1 (Hsa)
- pdgfra.S (platelet derived growth factor receptor alpha S homeolog): implicated via orthology, IEA based on PDGFRA (Hsa)
- mn1.S (meningioma (disrupted in balanced translocation) 1 S homeolog): implicated via orthology, IEA based on MN1 (Hsa)
- csf3.L (colony stimulating factor 3 L homeolog): marker via orthology, IEA based on CSF3 (Hsa)
- camlg.L (calcium modulating ligand L homeolog): marker via orthology, IEA based on CAMLG (Hsa)
- srsf1.L (serine/arginine-rich splicing factor 1 L homeolog): marker via orthology, IEA based on SRSF1 (Hsa)
- ifng.L (interferon gamma L homeolog): implicated via orthology, IEA based on IFNG (Hsa)

Further genes annotated to more specific terms (231):
abcc2.L, abcc3.L, abcc3.S, abcg2.L, abcg2.S, abl1.L, abl1.S, ace.L, acsl6.L, agt.L, agt.S, akap12.L, akap12.S, akt1.L, akt1.S, anapc2.L, arhgap26.L, arhgap26.S, asxl1.L, asxl1.S, bcl2.L, bcl2.S, bcl2l10.L, bcl2l10.S, bcr.L,
bcr.S, bmi1.L, bmi1.S, brd7.L, btg1.L, btg1.S, calr.L, calr.S, casp6.L, cbfb.L, cbfb.S, cbl.L, cbl.S, ccna1.L, ccna1.S, ccnd1.L, ccnd1.S, ccr2.L, ccr2.S, cd36.L, cd36.S, cd40.L, cd40.S, cd86.L, cd86.S,
cdh1.L, cdh1.S, cdkn2b.L, cdkn2b.S, cebpa.L, cebpa.S, cflar.L, cflar.S, chic2.L, chic2.S, crebbp.L, crebbp.S, crkl.L, crkl.S, csf3r.L, ctla4.L, ctla4.S, cxcr4.L, cxcr4.S, cyp1a1.L, cyp1a1.S, cyp2b6.L, cyp2d6.S, cyp3a5.L, dlec1.L,
dnmt1.L, dnmt1.S, dnmt3a.L, dnmt3a.S, e2f1.L, e2f1.S, ephx1.L, ephx1.S, erbb3.L, erbb3.S, ercc1.L, ercc2.L, etv6.L, etv6.S, ezh2.L, ezh2.S, f3.L, f3.S, fadd.L, fadd.S, fanca.L, fancc.L, fas.S, faslg.L, faslg.S,
fermt2.L, fermt2.S, fermt3.L, fgfr3.L, fgfr3.S, flt3.L, flt3.S, gab2.L, gab2.S, gata1.L, gata1.S, gfi1.L, gfi1.S, gfi1b.L, gmps.L, gmps.S, gpi.L, gpi.S, gpx1.L, gpx1.S, gsr.L, hmox1.L, hmox1.S, idh1.L, idh1.S,
idh2.L, idh2.S, ier2.L, ier2.S, il10.L, il10.S, il1b.L, il1b.S, il6.L, il6.S, itgav.L, itgb3.L, jak2.L, jak2.S, jak3.L, kat6a.L, kat6a.S, kit.L, kit.S, kmt2a.L, kmt2a.S, kmt2e.L, kmt2e.S, krasl.L, krasl.S,
lpp.L, lpp.S, mdm2.L, mdm2.S, mllt10.L, mllt10.S, mrtfa.L, mrtfa.S, mthfr.L, mthfr.S, mtrr.L, myc.L, myc.S, ncam1.L, ncam1.S, ncoa2.L, ncoa2.S, nf1.L, nf1.S, nos3.L, npm1.L, npm1.S, nqo1.L, nras.L, nsd1.L,
nsd1.S, nup214.L, phf6.L, phf6.S, picalm.L, picalm.S, picalml.L, picalml.S, plat.L, plcb1.L, plcb1.S, rara.L, rara.S, runx1.L, runx1.S, sall4.L, sall4.S, samhd1.L, samhd1.S, sh3gl1.L, sh3gl1.S, smad10.L, smad10.S, smad4.L, smad4.S,
sncb.L, sncb.S, socs1.L, socs1.S, sod2.L, sod2.S, srsf2.L, srsf2.S, srsf4.L, srsf4.S, tcn2.L, tcn2.S, tert.L, tet2.L, tet2.S, tfpi2.L, tfpi2.S, tgfb1.L, tgfb1.S, tp53.L, tp53.S, tyms.L, usp15.L, usp15.S, vegfa.L,
vegfa.S, xrcc1.L, xrcc1.S, zbtb16.L, zbtb16.S, zrsr2.L
